chondroitin 4-sulfotransferase activity
Sus scrofa, Gene Ontology annotations

Catalysis of the reaction: 3'-phosphoadenosine 5'-phosphosulfate + chondroitin = adenosine 3',5'-bisphosphate + chondroitin 4'-sulfate.

Identifier: GO:0047756
Synonyms: chondroitin 4-sulphotransferase activity
Parent terms: is a chondroitin sulfotransferase activity
Aspect: molecular function
Evidence codes: IEA electronic annotation

Genes annotated directly (3):
- CHST11 (carbohydrate sulfotransferase 11): enables, IEA
- CHST12 (carbohydrate sulfotransferase 12): enables, IEA
- CHST13 (carbohydrate sulfotransferase 13): enables, IEA
